PMC7048048 F1
Homo sapiens, Enrichr library PFOCR Pathways 2023

Study: PMC7048048
Set type: genes read from a pathway figure of a published paper
Resource: https://pfocr.wikipathways.org/

Genes (12):
ADO, ADSS2, CAT, CS, EDA, LPA, MDH2, ME2, NADK, PC, PCX, RPE
